Organism: Mus musculus
Source: Mouse Genome Informatics, Mammalian Phenotype annotations of single-gene genotypes

Genes whose perturbation gives this phenotype (3):
- Bmp5 (bone morphogenetic protein 5): Bmp5<se>/Bmp5<se> PMID:24539717
- Fgfr3 (fibroblast growth factor receptor 3): Fgfr3<tm1Led>/Fgfr3<tm1Led> PMID:8601314; Fgfr3<tm1Dor>/Fgfr3<tm1Dor> PMID:14751559; Fgfr3<tm2Schl>/Fgfr3<tm2Schl> PMID:17360456
- Socs2 (suppressor of cytokine signaling 2): Socs2<tm1Wehi>/Socs2<tm1Wehi> PMID:10890450

Phenotype: long humerus
increased length of one or both of the bones of the forelimb that articulates with the scapula above and the radius and ulna below
Identifier: MP:0004350
Synonyms: increased humerus length
Parent terms: is a increased length of long bones; is a abnormal humerus morphology
